dorsal/ventral axon guidance
Mus musculus, Gene Ontology annotations

The process in which the migration of an axon growth cone is directed to a specific target site along the dorsal-ventral body axis in response to a combination of attractive and repulsive cues. The dorsal/ventral axis is defined by a line that runs orthogonal to both the anterior/posterior and left/right axes. The dorsal end is defined by the upper or back side of an organism. The ventral end is defined by the lower or front side of an organism.

Identifier: GO:0033563
Synonyms: dorsal-ventral axon guidance; dorsal/ventral axon pathfinding; dorsoventral axon guidance
Parent terms: is a axon guidance
Aspect: biological process
Evidence codes: IEA electronic annotation; IGI genetic interaction; IMP mutant phenotype; ISO sequence orthology

Genes annotated directly (4):
- Dcc (DCC netrin 1 receptor): acts upstream of or within, IMP PMID:17898206
- Fgf8 (fibroblast growth factor 8): involved in, ISO; IEA
- Slit1 (slit guidance ligand 1): acts upstream of or within, IGI with Slit2 PMID:11804571 | involved in, IEA
- Slit2 (slit guidance ligand 2): acts upstream of or within, IGI with Slit1 PMID:11804571; IMP PMID:11804571 | involved in, IEA
